# negative regulation of RNA splicing (GO:0033119)

Organism: Mus musculus
Source: miEAA, GO Annotations indirect mature

microRNAs (8):
mmu-miR-133b-3p, mmu-miR-425-5p, mmu-miR-124-3p, mmu-miR-9-5p, mmu-miR-132-3p, mmu-miR-149-5p, mmu-miR-223-3p, mmu-miR-181a-5p
